Compound: ACETYLDIGITOXIN
Species: Homo sapiens
Database: DGIdb

Targets (8):
- ATP1A3 (ATPase Na+/K+ transporting subunit alpha 3): inhibitor; ChEMBL
- ATP1B1 (ATPase Na+/K+ transporting subunit beta 1): inhibitor; ChEMBL
- ATP1B3 (ATPase Na+/K+ transporting subunit beta 3): inhibitor; ChEMBL
- ATP1A2 (ATPase Na+/K+ transporting subunit alpha 2): inhibitor; ChEMBL
- ATP1A1 (ATPase Na+/K+ transporting subunit alpha 1): inhibitor; ChEMBL, GuideToPharmacology, TEND, TTD, TdgClinicalTrial
- ATP1B2 (ATPase Na+/K+ transporting subunit beta 2): inhibitor; ChEMBL
- FXYD2 (FXYD domain containing ion transport regulator 2): inhibitor; ChEMBL
- ATP1A4 (ATPase Na+/K+ transporting subunit alpha 4): inhibitor; ChEMBL
